Relations of Homo sapiens LRIG2 in curated interaction databases, through Pathway Commons

LRIG2 interacts with ATP2A1 (BioGRID) [PMID 34079125]; BCAR1 (BioGRID) [PMID 33001583]; BRICD5 (BioGRID) [PMID 33961781]; BTNL2 (BioGRID) [PMID 33961781]; CANX (BioGRID) [PMID 35271311]; CCDC6 (BioGRID) [PMID 32062451]; CFC1 (BioGRID) [PMID 33961781]; CLEC12B (BioGRID) [PMID 33961781]; CLEC4D (BioGRID) [PMID 34709727]; CLEC4E (BioGRID) [PMID 34709727]; CNPY3 (BioGRID) [PMID 33961781]; COMTD1 (BioGRID) [PMID 33961781]; DERL1 (BioGRID) [PMID 34079125]; DNAJB9 (BioGRID) [PMID 33961781]; DNAJC1 (BioGRID) [PMID 33957083]; DNAJC25 (BioGRID) [PMID 33957083]; DNASE1L1 (BioGRID) [PMID 33961781]; ECEL1 (BioGRID) [PMID 33961781]; EGFR (IntAct/BioGRID) [PMID 25353163]; ELOVL5 (BioGRID) [PMID 34079125]; FBXO2 (BioGRID) [PMID 33961781]; FBXO6 (BioGRID) [PMID 22268729, 32409323]; FIBIN (BioGRID) [PMID 33961781]; GAA (BioGRID) [PMID 33961781]; GGH (BioGRID) [PMID 33961781].
LRIG2 interacts with HLA-G (BioGRID) [PMID 33961781]; HNF4A (BIND) [PMID 14988562]; HSD17B11 (BioGRID) [PMID 34079125]; HSD3B7 (BioGRID) [PMID 34079125]; IL5RA (BioGRID) [PMID 33961781]; ISLR (BioGRID) [PMID 33961781]; LNPK (BioGRID) [PMID 34079125]; LRIG1 (IntAct/BioGRID) [PMID 28514442, 33961781]; LRRC59 (BioGRID) [PMID 34079125]; LYZL1 (BioGRID) [PMID 33961781]; MFAP4 (BioGRID) [PMID 33961781]; NCR3 (BioGRID) [PMID 33961781]; ONECUT1 (BIND) [PMID 14988562]; OTULINL (BioGRID) [PMID 31056421]; PCM1 (BioGRID) [PMID 32062451]; PDGFRB (IntAct) [PMID 30015847]; PON2 (IntAct/BioGRID) [PMID 26186194, 28514442, 33961781]; PTPRO (BioGRID) [PMID 28675297]; RAB7A (BioGRID) [PMID 34432599]; RET (BioGRID) [PMID 32062451]; RLN1 (BioGRID) [PMID 33961781]; RPN1 (BioGRID) [PMID 34079125]; RTN4R (BioGRID) [PMID 33961781]; SDF2L1 (BioGRID) [PMID 33961781]; SEC61B (BioGRID) [PMID 34079125].
LRIG2 interacts with SEC62 (BioGRID) [PMID 34079125]; SFTPC (BioGRID) [PMID 33961781]; SPSB2 (BioGRID) [PMID 33961781]; SPSB4 (BioGRID) [PMID 33961781]; ST7 (BioGRID) [PMID 29395067]; STX4 (BioGRID) [PMID 34079125]; TGOLN2 (BioGRID) [PMID 35696571]; TMEM106A (BioGRID) [PMID 33961781]; TMPRSS11B (BioGRID) [PMID 34709727]; TMPRSS4 (BioGRID) [PMID 34709727]; TMT1A (BioGRID) [PMID 34079125]; TRIM23 (BioGRID) [PMID 35844135]; UQCC1 (BioGRID) [PMID 33961781]; WDR25 (BioGRID) [PMID 33961781].